establishment of mitochondrion localization
Rattus norvegicus, Gene Ontology annotations

The directed movement of the mitochondrion to a specific location.

Identifier: GO:0051654
Synonyms: establishment of mitochondria localization; establishment of mitochondrion localisation; mitochondria positioning; mitochondrial migration; mitochondrion positioning
Parent terms: is a mitochondrion localization; is a establishment of organelle localization
Child terms with annotated genes: mitochondrion migration along actin filament (1); establishment of mitochondrion localization, microtubule-mediated (32); mitocytosis (8)
Aspect: biological process
Evidence codes: IEA electronic annotation; IMP mutant phenotype; ISO sequence orthology

Genes annotated directly (4):
- Fez1 (fasciculation and elongation protein zeta 1): involved in, IMP PMID:17669366
- Myo19 (myosin XIX): involved in, IEA
- Mark1 (microtubule affinity regulating kinase 1): involved in, ISO
- Nectin2 (nectin cell adhesion molecule 2): acts upstream of or within, ISO

Further genes annotated to more specific terms (38):
Rhot2 Tspan9 Armcx2 Agtpbp1 Nefl Dnm1l Hsbp1 Kifbp Rhot1 Dynll1 Armcx1 Kifc2 Pkd1 Armcx3 Agbl4 Map6 Kif1b Rnf135 Ubb Trak1 Kif5a Epcip Mapt Hif1a Armc10
Hdac6 Kif5b Sybu Map1b Actr10 Mgarp Wasf1 Armcx6 Uchl1 Spast Trak2 Nefh Tspan4
